Set: double-stranded DNA exodeoxyribonuclease activity (GO:0008309)
Species: Caenorhabditis elegans
Database: WormEnrichr library Coexpression Predicted GO Molecular Function 2018
Set type: genes predicted for the term from their co-expression with genes already linked to it

Genes (94):
F55A11.4 bath-41 F52B5.2 snpc-1.2 dut-1 pbs-7 fbxl-2 F56F11.4 cas-2 dscc-1 cpb-3 orc-5 eri-1 him-18 tbp-1 plk-1 rfc-3 zipt-2.4 cdc-25.1 drsh-1 mig-32 fem-2 wdr-4 mei-1 rfc-1
pigv-1 wee-1.3 rpb-3 atx-3 npp-16 gna-2 aos-1 mop-25.3 mre-11 cec-10 polh-1 usp-46 aptf-3 hop-1 skpt-1 nse-1 mex-6 mcm-10 npp-19 tdpt-1 act-2 pcn-1 tbg-1 pash-1 mes-1
cyb-2.1 mig-5 lin-54 bath-42 pmlr-1 hpr-17 smg-4 tsp-12 inx-14 lab-1 T12C9.7 ari-1.4 puf-6 uri-1 chk-1 mes-4 spd-2 orc-1 spn-4 ran-1 ify-1 air-1 dvc-1 cpna-3 nfyc-1
gld-3 daf-18 fsn-1 slx-1 cdk-1 com-1 puf-7 pos-1 snpc-1.1 fan-1 rad-51 rcor-1 inx-22 wago-1 cyb-2.2 pold-2 let-49 mex-5 C01G5.5
